# MYH11 (myosin heavy chain 11) (part 1 of 2)

Organism: Homo sapiens
Source: GTRD 20.06
Method: at least one ChIP-seq meta-cluster of the factor in the promoter, -1000 to +100 bp from the transcription start site

Bound genes (3427):
AAAS, AADAT, AAK1, AAR2, AARS2, AATBC, AATF, ABCB7, ABCC1, ABCG1, ABHD12, ABHD16A, ABHD5, ABRACL, ABTB1, AC002470.1, AC004803.1, AC004839.2, AC004854.2, AC005224.1, AC005229.4, AC005288.1, AC005332.4, AC005606.2, AC005920.1,
AC006483.2, AC006504.7, AC007100.1, AC007463.1, AC007950.2, AC008572.1, AC009063.1, AC009133.4, AC009309.1, AC009403.2, AC009630.2, AC009812.1, AC010761.5, AC011445.1, AC011498.1, AC011500.3, AC011731.1, AC011815.1, AC012150.1, AC012313.9, AC012358.3, AC015802.4, AC016722.3, AC016745.2, AC016773.1,
AC017100.1, AC019131.1, AC021594.2, AC022098.4, AC022182.1, AC022509.4, AC025262.1, AC026202.2, AC026471.1, AC027031.2, AC034102.3, AC044802.2, AC048341.2, AC064807.3, AC068189.1, AC068473.5, AC073046.1, AC073263.2, AC073508.3, AC073842.2, AC074044.1, AC074327.1, AC078846.1, AC083880.1, AC084018.2,
AC084036.1, AC084082.1, AC084346.1, AC084871.1, AC087289.2, AC087623.2, AC090360.1, AC090630.1, AC091045.1, AC091271.1, AC092068.1, AC092944.1, AC093503.2, AC093677.2, AC096992.2, AC100778.2, AC100778.3, AC100830.2, AC103591.3, AC103724.3, AC103952.1, AC104187.1, AC104365.3, AC104662.2, AC114489.1,
AC116036.2, AC117498.1, AC119396.1, AC120024.1, AC123595.2, AC126763.1, AC134349.1, AC134682.1, AC135048.3, AC135050.5, AC135371.1, AC137630.3, AC138207.4, AC145207.7, AC145285.3, AC233992.3, AC239799.1, AC242426.2, AC242426.3, AC243585.2, AC243829.1, AC246787.2, ACAA2, ACACA, ACAD11,
ACADM, ACADS, ACER3, ACP2, ACRBP, ACSM3, ACSS2, ACTB, ACTN1, ACTN3, ACTR2, ADA, ADAM28, ADAP2, ADARB2, ADARB2-AS1, ADAT2, ADCY4, ADD3, ADGRE3, ADISSP, ADK, ADNP, ADNP2, ADPRS,
ADRB1, ADRM1, AEN, AF129408.1, AFG1L, AGBL5, AGBL5-AS1, AGL, AGO2, AGO3, AGPAT5, AGPS, AGPS-DT, AHCTF1, AHCY, AHI1, AIDA, AIF1, AK6, AKAP1, AKAP1-DT, AKAP8L, AKNAD1, AKT1S1, AKT2,
AKTIP, AL021578.1, AL023803.3, AL023806.1, AL031665.2, AL034548.1, AL049597.2, AL118558.3, AL136131.3, AL138966.2, AL139099.4, AL139286.2, AL158832.1, AL353708.3, AL354892.1, AL355075.3, AL356017.1, AL356859.1, AL357078.1, AL357314.1, AL360270.3, AL392046.1, AL392086.1, AL451085.1, AL512604.3,
AL513324.1, AL592166.1, AL596094.1, ALDH3B1, ALDH3B2, ALG12, ALG3, ALG5, ALG8, ALG9, ALKBH8, ALOX5AP, ALYREF, AMD1, AMMECR1, AMN1, AMOTL1, AMPD2, AMZ2, AMZ2P1, ANAPC11, ANAPC13, ANKRD13A, ANKRD13C, ANKRD13C-DT,
ANKRD17, ANKRD24, ANKRD28, ANKRD36B, ANKRD36C, ANKRD42, ANKRD42-DT, ANKRD49, ANKRD52, ANO10, ANPEP, ANTXR2, ANXA2R, ANXA4, AOAH, AP000786.1, AP000936.1, AP001107.2, AP001107.3, AP001189.5, AP001267.2, AP001412.1, AP001437.1, AP001469.3, AP001972.1,
AP003119.1, AP004609.3, AP005273.1, AP005329.3, AP006287.2, AP3B1, AP3B2, AP3M1, AP3M2, AP3S2, AP4M1, AP4S1, AP5M1, APBB1IP, API5, APLP2, APMAP, APOBR, APOLD1, APPL2, APRT, APTX, ARAP1, ARAP2, ARAP2-AS1,
ARB2A, ARF4, ARFGEF1, ARFGEF1-DT, ARFRP1, ARHGAP25, ARHGAP27, ARHGAP31-AS1, ARHGAP32, ARHGAP45, ARHGAP9, ARHGDIA, ARHGDIB, ARHGEF17, ARHGEF2, ARHGEF37, ARHGEF39, ARHGEF7, ARID1A, ARID1B, ARID3A, ARID4A, ARID5A, ARK2N, ARL11,
ARL16, ARL5A, ARL6IP4, ARL6IP6, ARMC10, ARMC5, ARMC8, ARMH4, ARNT, ARPC3, ARPP19, ARRB1, ARSA, ASB1, ASB16-AS1, ASB2, ASB7, ASH2L, ASIC4, ASNS, ASPH, ASPSCR1, ASTE1, ASXL1, ATE1,
ATF1, ATF4, ATF5, ATF7, ATF7-NPFF, ATF7IP, ATG2A, ATG4C, ATL1, ATL2, ATM, ATOSB, ATP11A, ATP13A3, ATP13A4, ATP1A1, ATP1B1, ATP23, ATP2A1, ATP2A1-AS1, ATP2B1, ATP2C1, ATP5F1E, ATP5MG, ATP5PB,
ATP5PD, ATP5PF, ATP6V1H, ATP8A1, ATP9B, ATPSCKMT, ATXN2L, ATXN7L1, ATXN7L2, ATXN7L3B, AURKAIP1, AXDND1, AZIN1, B2M, B3GALNT1, B3GALNT2, B3GALT6, B4GALT6, B4GAT1, B4GAT1-DT, BAALC, BAG3, BAK1, BATF, BAZ1B,
BBLN, BBS5, BCAP29, BCAR3, BCDIN3D, BCL2, BCL6, BCL6B, BCLAF1, BCORL1, BECN1, BHLHE40, BICD2, BICRAL, BIN1, BIN2, BIRC3, BKGD, BLOC1S2, BMAL1, BMF, BMI1, BMP1, BMP2K, BMP2K-DT,
BNIP1, BNIP2, BNIP3P37, BOLA1, BOLA3, BOLA3-DT, BOP1, BORCS7, BPI, BRD2, BROX, BRPF1, BRPF3, BST1, BST2, BTBD1, BTBD2, BTF3, BTF3L4, BTK, BTRC, BUB1B, BUD13, BUD13-DT, BUD31,
BX323046.1, C10orf143, C11orf24, C11orf58, C11orf71, C12orf56, C12orf76, C14orf93, C18orf32, C19orf12, C19orf25, C1D, C1orf50, C1QBP, C21orf58, C2CD3, C2orf42, C2orf76, C3orf38, C3orf80, C3orf86P, C4orf46, C8orf33, C9, C9orf163,
CA11, CA13, CA8, CAAP1, CAB39, CALM1, CALM2, CALR, CALY, CAMK1D, CAMSAP3, CAND1, CANX, CAP1, CAP1P2, CAPN14, CAPS2, CAPZA1, CAPZB, CARS2, CASC3, CASP1, CASP4, CASS4, CATIP-AS1,
CATSPERE, CBFA2T3, CBFB, CBLN3, CBX4, CBX8, CCAR2, CCDC137P1, CCDC15, CCDC159, CCDC171, CCDC18, CCDC194, CCDC25, CCDC47, CCDC57, CCDC7, CCDC83, CCDC88A, CCDC88C, CCDC88C-DT, CCDC9, CCDC97, CCL4L2, CCM2,
CCND1, CCND3, CCNE2, CCNG2, CCNI, CCNJ, CCNL2, CCNT1, CCNY, CCT5, CCZ1B, CD244, CD34, CD44, CD53, CDADC1, CDC25B, CDC42SE1, CDCA2, CDCA7L, CDHR2, CDHR3, CDIP1, CDK11A, CDK11B,
CDK19, CDK2AP1, CDK3, CDK5RAP1, CDK5RAP2, CDKL3, CDKN2AIP, CDKN2C, CDON, CDR2, CDV3, CDYL, CDYL-AS1, CEBPA, CEBPA-DT, CEBPB-AS1, CEBPG, CENPB, CENPC, CENPF, CENPI, CENPL, CENPN, CENPU, CENPX,
CEP152, CEP170, CEP250, CEP295, CEP44, CEP57, CEP63, CEP83, CEP83-DT, CEP95, CERS2, CES2, CFAP161, CFAP20, CFAP68, CFAP97, CFL1P1, CFL2, CFLAR, CGGBP1, CHCHD5, CHCT1, CHD1L, CHD2, CHD9,
CHEK1, CHFR, CHIC2, CHKA, CHMP1B, CHMP7, CHPT1, CHRAC1, CHRM3-AS2, CHST11, CHSY1, CHTOP, CIAO2B, CIAPIN1, CIC, CIMIP5, CIRBP, CISD2, CIZ1, CKAP2, CKAP2-DT, CLASP1, CLDND2, CLEC12A, CLEC2B,
CLEC4A, CLEC4OP, CLIC1, CLIP2, CLN3, CLN8, CLN8-AS1, CLNS1A, CLPB, CLPTM1, CLSPN, CLTB, CLTC, CLU, CMC2, CMPK2, CNBD2, CNDP2, CNGA3, CNIH1, CNIH2, CNNM2, CNOT1, CNOT10, CNP,
COA1, COA7, COG2, COG4, COG5, COIL, COL1A1, COMMD1, COMMD2, COMMD5, COMMD6, COMT, COPA, COPS4, COPS7A, COPS7B, COPZ1, COQ5, COQ9, CORO6, COX16, COX17, COX6C, COX7A2, COX7A2L,
COXFA4, CPA3, CPAP, CPSF1, CPSF3, CPXM1, CREB3L4, CREBBP, CREG1, CRELD2, CREM, CRIPT, CRK, CRKL, CRLS1, CRPPA-AS1, CRYBG1, CSAD, CSE1L-DT, CSF1R, CSGALNACT2, CSGALNACT2-DT, CSNK1A1, CSNK1D, CSNK1E,
CSNK1G2, CSNK2A1, CSNK2B, CSRNP2, CST3, CST7, CSTB, CTBP1, CTBP1-DT, CTBP2, CTDP1, CTDP1-DT, CTNNB1, CTNNBL1, CTPS1, CTR9, CTSA, CTSC, CTTNBP2, CUL7, CUX1, CWF19L2, CXCL8, CXCR3, CXXC1,
CYB561D1, CYBRD1, CYC1, CYP2E1, CYP51A1, CYP51A1-AS1, CYRIB, DAAM1, DAB2, DALRD3, DAP, DARS1-AS1, DARS2, DAXX, DBF4, DBI, DBNDD1, DBT, DCAF11, DCAF17, DCAF6, DCLRE1C, DCP1A, DCTN2, DCUN1D1,
DCUN1D2, DCUN1D3, DCUN1D5, DDHD1, DDHD1-DT, DDX1, DDX10, DDX11L2, DDX17, DDX21, DDX39B, DDX39B-AS1, DDX3Y, DDX42, DDX5, DDX50, DDX54, DDX56, DDX59, DDX6, DEAF1, DECR2, DEDD, DEDD2, DEFB130C,
DEFB130D, DEK, DENND10, DENND3, DENND3-AS1, DENND5A, DENND6A, DENND6A-DT, DEPDC5, DEPTOR, DESI1, DGAT1, DGAT2, DGAT2-DT, DGKA, DGKD, DGKQ, DGKZ, DGUOK, DHFR, DHFR2, DHPS, DHRS1, DHX30, DHX35,
DHX40, DHX57, DIAPH1, DIPK2A, DIS3L2, DISC1, DISP3, DIXDC1, DLG2, DLGAP1-AS6, DLGAP4-AS1, DLL1, DLST, DLX1, DLX2, DLX2-DT, DMAC2L, DMTF1, DMTF1-AS1, DMWD, DNAAF3, DNAAF9, DNAH14, DNAJA2, DNAJA2-DT,
DNAJB1, DNAJB12, DNAJB14, DNAJB4, DNAJC10, DNAJC13, DNAJC2, DNM3, DNMT3B, DOCK2, DOCK4, DOCK5, DOCK8, DOK1, DPF1, DPM1, DPPA4P2, DPY19L3, DPY19L3-DT, DPY19L4, DR1, DRC9, DRG2, DSCC1, DSN1,
DSTYK, DTWD2, DUS1L, DUS3L, DUS4L, DUSP2, DUSP4, DUSP5, DUSP6, DYM, DYNC1I2, DYNC2H1, DYNLT1, DYRK1A, E2F3, E2F4, EAF1, EBLN3P, EBPL, ECD, ECE1, ECE2, ECHDC1, ECHS1, EDC4,
EDEM1, EDF1, EED, EEF1A1P23, EEF1AKMT2, EEF1D, EEF2, EFCAB7, EGFL7, EHD3, EIF2A, EIF2AK3, EIF2AK3-DT, EIF2B4, EIF2D, EIF3E, EIF4A1, EIF4E, EIF4H, EIF5, ELF1, ELF2, ELK3, ELL3, ELMO1,
EMC1, EMC6, EME2, EMG1, EMG1-1, EML2, EMSY, EMSY-DT, ENO1, ENO1-AS1, ENOPH1, ENSG00000103472, ENSG00000105793, ENSG00000120709, ENSG00000124224, ENSG00000136315, ENSG00000140650, ENSG00000144455, ENSG00000152926, ENSG00000159216, ENSG00000163156, ENSG00000163602, ENSG00000171570, ENSG00000182621, ENSG00000188280,
ENSG00000196605, ENSG00000196741, ENSG00000196826, ENSG00000197182, ENSG00000198948, ENSG00000201533, ENSG00000202360, ENSG00000203497, ENSG00000204872, ENSG00000205534, ENSG00000206417, ENSG00000206828, ENSG00000212127, ENSG00000213160, ENSG00000213888, ENSG00000214145, ENSG00000214264, ENSG00000214534, ENSG00000215154, ENSG00000215478, ENSG00000215790, ENSG00000216519, ENSG00000223745, ENSG00000223799, ENSG00000224032,
ENSG00000224043, ENSG00000224162, ENSG00000224418, ENSG00000224467, ENSG00000224579, ENSG00000225039, ENSG00000225173, ENSG00000225205, ENSG00000225506, ENSG00000225806, ENSG00000226239, ENSG00000226419, ENSG00000226445, ENSG00000226864, ENSG00000226964, ENSG00000227110, ENSG00000227775, ENSG00000227799, ENSG00000228175, ENSG00000228236, ENSG00000228274, ENSG00000228327, ENSG00000228393, ENSG00000228801, ENSG00000229048,
ENSG00000229539, ENSG00000229647, ENSG00000229666, ENSG00000229989, ENSG00000230021, ENSG00000230124, ENSG00000230185, ENSG00000230515, ENSG00000230530, ENSG00000230555, ENSG00000230612, ENSG00000230641, ENSG00000231188, ENSG00000231793, ENSG00000232065, ENSG00000232104, ENSG00000232504, ENSG00000233038, ENSG00000233058, ENSG00000233236, ENSG00000233246, ENSG00000233410, ENSG00000233529, ENSG00000233547, ENSG00000234177,
ENSG00000235058, ENSG00000235159, ENSG00000235988, ENSG00000236200, ENSG00000236269, ENSG00000236352, ENSG00000236617, ENSG00000236790, ENSG00000236953, ENSG00000237054, ENSG00000237139, ENSG00000237352, ENSG00000237945, ENSG00000237980, ENSG00000240216, ENSG00000241990, ENSG00000244036, ENSG00000244573, ENSG00000245552, ENSG00000245694, ENSG00000245910, ENSG00000245958, ENSG00000246323, ENSG00000246889, ENSG00000247699,
ENSG00000248275, ENSG00000249881, ENSG00000249898, ENSG00000250222, ENSG00000250519, ENSG00000250622, ENSG00000251301, ENSG00000251396, ENSG00000251569, ENSG00000252139, ENSG00000253320, ENSG00000253507, ENSG00000253603, ENSG00000253633, ENSG00000253695, ENSG00000253720, ENSG00000254027, ENSG00000254610, ENSG00000254687, ENSG00000254699, ENSG00000254929, ENSG00000254979, ENSG00000255236, ENSG00000255254, ENSG00000255507,
ENSG00000255518, ENSG00000255663, ENSG00000255966, ENSG00000257135, ENSG00000257155, ENSG00000257800, ENSG00000257878, ENSG00000257883, ENSG00000258051, ENSG00000258082, ENSG00000258186, ENSG00000258271, ENSG00000258411, ENSG00000259003, ENSG00000259130, ENSG00000259231, ENSG00000259319, ENSG00000259424, ENSG00000259687, ENSG00000259709, ENSG00000259953, ENSG00000260005, ENSG00000260093, ENSG00000260441, ENSG00000260479,
ENSG00000260519, ENSG00000260565, ENSG00000260572, ENSG00000260806, ENSG00000260861, ENSG00000260927, ENSG00000261067, ENSG00000261071, ENSG00000261202, ENSG00000261431, ENSG00000261459, ENSG00000261485, ENSG00000262879, ENSG00000263020, ENSG00000263237, ENSG00000263682, ENSG00000263917, ENSG00000263934, ENSG00000264070, ENSG00000264538, ENSG00000264772, ENSG00000265257, ENSG00000266891, ENSG00000266950, ENSG00000267110,
ENSG00000267121, ENSG00000267140, ENSG00000267174, ENSG00000267228, ENSG00000267265, ENSG00000267322, ENSG00000267375, ENSG00000267519, ENSG00000267764, ENSG00000267986, ENSG00000268105, ENSG00000268267, ENSG00000268858, ENSG00000269243, ENSG00000269403, ENSG00000269580, ENSG00000269811, ENSG00000270136, ENSG00000270177, ENSG00000270316, ENSG00000270673, ENSG00000271335, ENSG00000271361, ENSG00000271741, ENSG00000271853,
ENSG00000271888, ENSG00000271949, ENSG00000272086, ENSG00000272146, ENSG00000272205, ENSG00000272259, ENSG00000272277, ENSG00000272410, ENSG00000272438, ENSG00000272525, ENSG00000272562, ENSG00000272662, ENSG00000272677, ENSG00000272752, ENSG00000272772, ENSG00000272916, ENSG00000273004, ENSG00000273106, ENSG00000273137, ENSG00000273154, ENSG00000273155, ENSG00000273269, ENSG00000273270, ENSG00000273345, ENSG00000273432,
ENSG00000273537, ENSG00000274154, ENSG00000274322, ENSG00000274760, ENSG00000274922, ENSG00000275468, ENSG00000276302, ENSG00000276991, ENSG00000277072, ENSG00000277444, ENSG00000277602, ENSG00000277782, ENSG00000277830, ENSG00000278050, ENSG00000278144, ENSG00000278822, ENSG00000279017, ENSG00000279306, ENSG00000279369, ENSG00000279396, ENSG00000279407, ENSG00000279430, ENSG00000279459, ENSG00000279602, ENSG00000279610,
ENSG00000279613, ENSG00000279631, ENSG00000279691, ENSG00000279708, ENSG00000279799, ENSG00000279865, ENSG00000279901, ENSG00000280129, ENSG00000280161, ENSG00000280167, ENSG00000280303, ENSG00000280426, ENSG00000280440, ENSG00000281501, ENSG00000282682, ENSG00000283580, ENSG00000283635, ENTPD1-AS1, ENTREP3, EOLA2-DT, EP300, EPC2, EPHX1, EPM2A, ERBIN,
ERC1, ERCC1, ERCC5, ERG, ERH, ERI1, ERI2, ERP29, ERV3-1, ESAM, ESAM-AS1, ETFDH, ETHE1, ETS1, ETV3, ETV6, EWSR1, EXOC2, EXOC5, EXOC7, EXOSC3, EXOSC4, EXOSC8, EZH2, F2RL3,
FABP5P3, FADD, FADS1, FAH, FAM110A, FAM120B, FAM131B-AS2, FAM133B, FAM13A, FAM13B, FAM149B1, FAM171A1, FAM174C, FAM185A, FAM193A, FAM43A, FAM47E, FAM47E-STBD1, FAM76A, FAM76B, FAM86C1P, FAM86HP, FAM87B, FAM91A1, FAR2,
FASN, FASTKD4, FASTKD5, FBXL13, FBXL20, FBXL5, FBXO15, FBXO22, FBXO25, FBXO28, FBXO41, FBXO43, FBXO8, FCF1P3, FCGRT, FDXACB1, FECH, FER, FERMT1, FFAR3, FGD2, FGD5-AS1, FHL3, FILIP1L, FIZ1,
FKBP1A, FKBP3, FKRP, FLI1, FLJ30679, FLJ33534, FMC1, FMC1-LUC7L2, FMNL1, FNDC3B, FO704657.1, FOS, FOXK2, FOXN3, FOXO3, FRA10AC1, FRAT1, FRAT2, FRG1HP, FSCN1, FST, FTSJ3, FUCA2, FXYD2, FXYD6,
FYTTD1, FZD5, G3BP1, GABPA, GABPB2, GADD45A, GADD45B, GADL1, GAK, GALK2, GALNT10, GALNT7-DT, GAPDH, GAPVD1, GART, GAS7, GATAD2A, GBGT1, GCA, GCC2, GCFC2, GCLC, GCSAML, GDF15, GDF5,
GDI1, GDI2, GEMIN5, GEMIN6, GEMIN7, GET4, GFI1, GGNBP2, GGT7, GHET1, GHRL, GID8, GINS1, GLI4, GLIPR1L2, GLMN, GLRB, GLRX3, GLUD1, GLUL, GLYATL1-AS1, GMEB1, GMNN, GNA15-DT, GNAI1,
GNAI2, GNAI3, GNAS, GNB1, GNB1-DT, GNB2, GNL3, GNPDA1, GNPTAB, GNS, GOLGA3, GOLGA7, GOLPH3, GOPC, GORASP2, GOSR1, GP6, GP9, GPAA1, GPANK1, GPAT3, GPN3, GPNMB, GPR108, GPR137,
GPR157, GPR161, GPR19, GPR199P, GPR3, GPSM3, GRAP2, GSAP, GSE1, GSK3B, GSK3B-DT, GSR, GSTCD, GSTM2, GSTM4, GSTP1, GTF2A1, GTF2A1-AS1, GTF2A2, GTF2H4, GTF2I, GTF2IP12, GTF2IRD1, GTF3C2, GTF3C2-AS2,
GTF3C6, GTPBP8, GTSF1, GUK1, GUSBP1, GUSBP2, GXYLT2, GYPE, GZF1, H2AC13, H2AC17, H2AC20, H2AC7, H2AX, H2BC11, H2BC12, H2BC14, H2BC15, H2BC17, H2BC18, H2BC20P, H2BC21, H2BC4, H2BC7, H2BC8,
H2BC9, H3-3A, H3-3B, H3C11, H3C12, H3C6, H3P11, H4C11, H4C12, H6PD, HACD1, HAL, HASPIN, HCCS, HCCS-DT, HCG20, HDAC4, HDAC4-AS1, HDAC6, HDAC7, HDDC2, HDGF, HDGFL2, HEBP1, HELZ2,
HERC3, HERPUD1, HERPUD2, HERPUD2-AS1, HEXIM1, HEXIM2, HGD, HGH1, HGS, HHEX, HHIPL2, HID1, HIF1AN, HIKESHI, HINFP, HIPK3, HIST2H2AA3, HIVEP1, HK2, HK2-DT, HLCS, HLCS-AS1, HM13, HMBOX1, HMBS,
HMG20A, HMGA1, HMGB1, HMGCL, HMGXB4, HMMR, HNRNPA0, HNRNPD, HNRNPDL, HNRNPF, HNRNPH1, HNRNPH3, HNRNPL, HNRNPR, HNRNPU, HNRNPUL1, HNRNPUL2, HNRNPUL2-BSCL2, HOMER2, HOMER3, HOXA10, HOXA7, HP1BP3, HPCAL1, HPN,
HPS4, HSF1, HSF2BP, HSPA4, HSPA6, HSPA8, HSPD1, HSPE1, HSPE1-MOB4, HTD2, HTR1A, HTR7P1, HTT, HUS1, HYCC2, HYLS1, HYOU1, HYPK, IARS2, IBA57, IBA57-DT, ICAM1, ICAM3, ICAM4, ID2,
ID3, IDUA, IFI16, IFIH1, IFT46, IFT52, IGHV1-24, IGKV2D-30, IGLL1, IGLV1-51, IGSF9, IL10RB, IL12A-AS1, IL18R1, IL1RAP, IL33R, IL4I1, IL6R, IL7R, IL9R, ILF3, ILF3-DT, IMMT, IMPDH2, ING1,
ING4, INO80C, INPPL1, INTS1, INTS12, INTS15, INTS2, INTS4, INTS6, INTS6-AS1, IPCEF1, IPO9, IPO9-AS1, IQCF3, IQCF4P, IQGAP2, IRAG2, IRAK3, IRAK4, IREB2, IRF2, IRF2-DT, IRF2BPL, IRS2, ISG20
